# L-asparagine biosynthetic process

Organism: Mus musculus
Source: Gene Ontology annotations
Aspect: biological process
Evidence codes: IBA biological aspect of ancestor; IDA direct assay; IEA electronic annotation; IMP mutant phenotype; ISO sequence orthology

The chemical reactions and pathways resulting in the formation of asparagine, (2S)-2-amino-3-carbamoylpropanoic acid.

Genes annotated directly (2):
- Asns (asparagine synthetase): acts upstream of or within, ISO | involved in, IMP PMID:34450065; IDA PMID:35857457; IMP PMID:37550596; IEA; 1 more
- Got2 (glutamatic-oxaloacetic transaminase 2, mitochondrial): involved in, IMP PMID:34450065

Identifier: GO:0070981
Synonyms: L-asparagine anabolism; L-asparagine biosynthesis; L-asparagine formation; L-asparagine synthesis
Parent terms: is a aspartate family amino acid biosynthetic process
